Organism: Homo sapiens
Source: ChEA3 tissue library, fibroblast
Content: genes co-expressed with the factor in samples of this tissue

Co-expressed genes (300):
OR7E39P, DAPL1, RP5-1068B5.1, OR7E43P, PFKFB1, HOATZ, PIAS1, RPS24P8, RP11-244F12.1, SKP1P1, EPHA10, RP11-346D6.4, CAPNS2, RPL31P2, GPR132, LDHBP1, PRMT8, SLC9B1, CFAP418, EXPH5, KCNH6, RP3-393P12.1, KCTD9P2, RP13-383K5.4, SCN3B,
CDKL5, RP11-52B19.10, SKAP2, RP11-758N13.3, QTRT1, KCTD9P4, C6orf141, CYP17A1, ETFA, CC2D1A, TTBK2, AIRE, BCAS1, RPL12P17, LRRC46, GSTM1, ZNF180, POLM, RP11-234N17.1, RPL12P10, SEPTIN9, CLDN22, PDCD7, MTCO3P21, STKLD1,
RP11-941H19.2, BNIPL, ALG1L9P, LRG1, ZBTB8B, AC063976.7, NPHS1, ZNF548, TBX6, SPIDR, IL10, NCCRP1, IQCN, RP1-283E3.4, NDUFS6, SFMBT1, CYBC1, ZNF516, C1orf210, ZNF594, TSLIG2, ITGAL, CFAP299, NR5A2, SLC35E2B,
RABEP2, RPS24P6, RP11-486A14.1, MED31, PDGFRA, MFAP4, RSPH3, ACAD8, PCDHB11, TLCD5, GRM6, FN3K, VSTM2A, PDHX, CCL22, ZNF764, ZIK1P1, ITIH5, ZNF470, ANGPTL2, MYOZ3, PAQR6, ABCA6, TMEM268, RAB40C,
GPAM, GPR12, MAB21L3, RPS25, PARD6G, ZCCHC24, PRKG1, USP47, IFT22, RP11-805L22.2, FKBP9, TMC8, NKTR, CRYBG3, ARID4B, CACNG3, RP11-416L21.1, PODNL1, PDZRN3, PTPN13, MXRA5, LRRN4CL, FUT1, CHEK1, TGFBR3,
ZNF154, C1S, CNPY4, ZNF366, APTX, SNX18, RAPGEFL1, CTB-50L17.14, SLC9A9, HSPBAP1, RP11-3D23.1, ATP7B, STAT2, AHRR, VSTM4, GS1-309P15.4, SLC7A13, ZC3H11A, EFHB, EPM2AIP1, SNX31, LAMP2, PLPP3, IL1R1, RP11-58E21.1,
LRIG3, ZFP36L1, MILR1, GTF2IP1, CDON, G6PC2, PCDH18, UPK1B, TBC1D5, NLRX1, MGC2752, VAX1, ZNF747, PDGFD, CCDC163, SNRPFP1, ZKSCAN1, ING1, PXDN, KIR3DX1, C14orf132, C1RL, CYP8B1, DNM1, KCTD18,
PDGFRB, SPRING1, ROBO2, TTLL2, SMARCA2, BEX3, RAD1, SPSB4, MAN1A1, PLXNC1, SPMIP8, LAMA4, C1R, RPL7P41, EMC10, THBS2, CYBRD1, PCDHGB7, PAM, ZNF2, BTBD18, ADGRA2, C5AR1, PTK7, NKAPP1,
DNAAF9, ZEB1, SVEP1, EVC, GP2, ADAM33, EHBP1, NNT, ECT2L, ANTXR1, DOCK1, TMEM119, KCNJ8, GPX6, GOLM2, ARHGAP28, GARIN2, TRPS1, GTF2IP11, GNG7, PXK, CREBRF, DAAM2, MCC, SLC24A5,
SNX9, STAC2, SEMA5A, GLI3, ZDHHC5, OSR2, FRG2, RPL10P3, TRIM68, MPIG6B, WNT9B, HIPK3, BNIP3L, FAP, EVL, TP53INP1, GBA2, FBXL7, H6PD, ACKR4, REV3L, RP11-439L8.2, GAS1, RP11-290D2.5, SNX29P2,
MASP1, ZNF641, SPATA1, RNASE4, KANK2, LUM, LNPK, NFATC4, TRANK1, RBFOX2, ANKAR, ECM2, RPS6KA3, CD302, PLEKHO2, RCAN2, MAGED1, WDR19, KREMEN1, OR7E154P, JAK1, VGLL3, FBLN7, CPQ, COL15A1,
NDUFB5, TNS2, ALDH1L2, MED15, RECK, TYW3, GPNMB, SERPING1, SLC13A5, UBAP1L, PLA2R1, DDR2, ZNF585B, FAT4, SETX, DSEL, EEPD1, ADRB3, SLC52A2, PCDHGC3, ZNF106, RP11-702L6.1, APCDD1, MARF1, CXCR2

Transcription factor: ZNF521 (zinc finger protein 521)
